# dolichyl pyrophosphate Glc2Man9GlcNAc2 alpha-1,2-glucosyltransferase activity

Organism: Drosophila melanogaster
Source: Gene Ontology annotations
Aspect: molecular function
Evidence codes: IBA biological aspect of ancestor; IEA electronic annotation; ISS sequence or structural similarity

Catalysis of the addition of the third glucose residue to the lipid-linked oligosaccharide precursor for N-linked glycosylation; the transfer of glucose from dolichyl phosphate glucose (Dol-P-Glc) on to the lipid-linked oligosaccharide Glc(2)Man(9)GlcNAc(2)-PP-Dol.

Genes annotated directly (1):
- Alg10 (ALG10 alpha-1,2-glucosyltransferase): enables, IEA; ISS; IBA

Identifier: GO:0106073
Parent terms: is a dolichyl-phosphate-glucose-glycolipid alpha-glucosyltransferase activity
